RNA ligase (ATP) activity
Schizosaccharomyces pombe, Gene Ontology annotations

Catalysis of the reaction: ATP + (ribonucleotide)n-3'-hydroxyl + 5'-phospho-(ribonucleotide)m = (ribonucleotide)n+m + AMP + diphosphate.

Identifier: GO:0003972
Parent terms: is a RNA ligase activity
Aspect: molecular function
Evidence codes: IBA biological aspect of ancestor; IEA electronic annotation

Genes annotated directly (1):
- trl1 (tRNA ligase Trl1): enables, IEA; IBA
